# GOBP_FIBROBLAST_GROWTH_FACTOR_RECEPTOR_SIGNALING_PATHWAY

Organism: Mus musculus
Source: MSigDB 2026.2.Mm, GO biological process

fibroblast growth factor receptor signaling pathway

Members (80):
- Fgfr4 (fibroblast growth factor receptor 4)
- Trim71 (tripartite motif-containing 71)
- Thbs1 (thrombospondin 1)
- Smoc2 (SPARC related modular calcium binding 2)
- Chrd (chordin)
- Ptpn11 (protein tyrosine phosphatase, non-receptor type 11)
- Apln (apelin)
- Flrt2 (fibronectin leucine rich transmembrane protein 2)
- Fgf16 (fibroblast growth factor 16)
- Spry4 (sprouty RTK signaling antagonist 4)
- Fgfr1 (fibroblast growth factor receptor 1)
- Shisa2 (shisa family member 2)
- Fat4 (FAT atypical cadherin 4)
- Rhod (ras homolog family member D)
- Sulf2 (sulfatase 2)
- Fgf18 (fibroblast growth factor 18)
- Fgfbp3 (fibroblast growth factor binding protein 3)
- Lrit3 (leucine-rich repeat, immunoglobulin-like and transmembrane domains 3)
- Shcbp1 (Shc SH2-domain binding protein 1)
- Prdm14 (PR domain containing 14)
- Grb2 (growth factor receptor bound protein 2)
- Fgf7 (fibroblast growth factor 7)
- Fgf15 (fibroblast growth factor 15)
- Klb (klotho beta)
- Fgfbp1 (fibroblast growth factor binding protein 1)
- Fgf4 (fibroblast growth factor 4)
- Tbx2 (T-box 2)
- Rab14 (RAB14, member RAS oncogene family)
- Cep57 (centrosomal protein 57)
- Creb3l1 (cAMP responsive element binding protein 3-like 1)
- Sos1 (SOS Ras/Rac guanine nucleotide exchange factor 1)
- Pdgfb (platelet derived growth factor subunit B)
- Fgf2 (fibroblast growth factor 2)
- Fgf5 (fibroblast growth factor 5)
- Fgf17 (fibroblast growth factor 17)
- Fgf10 (fibroblast growth factor 10)
- Fgfr3 (fibroblast growth factor receptor 3)
- Fgf23 (fibroblast growth factor 23)
- Fgf21 (fibroblast growth factor 21)
- Kl (klotho)
- Fgf20 (fibroblast growth factor 20)
- Spry2 (sprouty RTK signaling antagonist 2)
- Fgfrl1 (fibroblast growth factor receptor-like 1)
- Nog (noggin)
- Nrxn1 (neurexin I)
- Fgf6 (fibroblast growth factor 6)
- Runx2 (runt related transcription factor 2)
- Ext1 (exostosin glycosyltransferase 1)
- Ngfr (nerve growth factor receptor (TNFR superfamily, member 16))
- Sulf1 (sulfatase 1)
- Ndst1 (N-deacetylase/N-sulfotransferase (heparan glucosaminyl) 1)
- Fgf8 (fibroblast growth factor 8)
- Itgb1 (integrin beta 1 (fibronectin receptor beta))
- Fgfr2 (fibroblast growth factor receptor 2)
- Ctnnb1 (catenin beta 1)
- Nptn (neuroplastin)
- Ccn2 (cellular communication network factor 2)
- Tcf7l2 (transcription factor 7 like 2, T cell specific, HMG box)
- Enpp1 (ectonucleotide pyrophosphatase/phosphodiesterase 1)
- Gpc1 (glypican 1)
- Fgf1 (fibroblast growth factor 1)
- Iqgap1 (IQ motif containing GTPase activating protein 1)
- Dstyk (dual serine/threonine and tyrosine protein kinase)
- Frs3 (fibroblast growth factor receptor substrate 3)
- Flrt1 (fibronectin leucine rich transmembrane protein 1)
- Ift80 (intraflagellar transport 80)
- Prkd2 (protein kinase D2)
- Wnt4 (WNT family member 4)
- Fgf3 (fibroblast growth factor 3)
- Frs2 (fibroblast growth factor receptor substrate 2)
- Flrt3 (fibronectin leucine rich transmembrane protein 3)
- Fgf9 (fibroblast growth factor 9)
- Fam20c (FAM20C, golgi associated secretory pathway kinase)
- Hhip (Hedgehog-interacting protein)
- Fgf22 (fibroblast growth factor 22)
- Crkl (Crk like proto-oncogene, adaptor protein)
- Wnt5a (WNT family member 5A)
- Kif16b (kinesin family member 16B)
- Spry1 (sprouty RTK signaling antagonist 1)
- Churc1 (churchill domain containing 1)

Exact source: GO:0008543
